# melatonin receptor activity

Organism: Mus musculus
Source: Gene Ontology annotations
Aspect: molecular function
Evidence codes: IBA biological aspect of ancestor; IEA electronic annotation; ISA sequence alignment; ISO sequence orthology; TAS traceable author statement

Combining with melatonin, N-acetyl-5-methoxytryptamine, to initiate a change in cell activity. Melatonin is a neuroendocrine substance that stimulates the aggregation of melanosomes in melanophores, thus lightening the skin.

Genes annotated directly (4):
- Gpr50 (G-protein-coupled receptor 50): enables, IEA
- Mtnr1a (melatonin receptor 1A): enables, TAS PMID:8923472; IEA; ISO
- Mtnr1b (melatonin receptor 1B): enables, IEA; ISA PMID:8923472
- Rorb (RAR-related orphan receptor beta): enables, IBA; ISO

Identifier: GO:0008502
Parent terms: is a G protein-coupled receptor activity
